regulation of cellular response to growth factor stimulus
Xenopus laevis, Gene Ontology annotations

Any process that modulates the rate, frequency, or extent of a change in state or activity of a cell (in terms of movement, secretion, enzyme production, gene expression, etc.) as a result of a growth factor stimulus.

Identifier: GO:0090287
Parent terms: is a regulation of response to stimulus
Regulates: regulates cellular response to growth factor stimulus
Child terms with annotated genes: regulation of BMP signaling pathway (20); regulation of vascular endothelial growth factor receptor signaling pathway (2); regulation of fibroblast growth factor receptor signaling pathway (6); negative regulation of cellular response to growth factor stimulus (20); regulation of cellular response to transforming growth factor beta stimulus (10)
Aspect: biological process
Evidence codes: IEA electronic annotation

Genes annotated directly (1):
- ints9.S (integrator complex subunit 9 S homeolog): acts upstream of or within, IEA

Further genes annotated to more specific terms (38):
ctnnb1.S elapor2.L znf423.L bambi.L pmepa1.L tfap2b.L nog4.S pmepa1.S fgf9.S irx1.S strap.L sulf1.L inhbb.L irx1.L nog2.S bambi.S nog.L rbpms2.S sox3.S znf703.L grem1.L nog.S cer1.S tmem53.L pou5f3.2.L
tmem53.S ldlrad4.L ldlrad4.S sulf2.S sulf2.L flcn.S fzd4.S nog2.L sulf1.S fbxl15.L nog4.L znf703.S smurf1.L
